GO term: atrioventricular bundle cell differentiation
Species: Mus musculus
Database: Gene Ontology annotations
Description: The process in which a relatively unspecialized cell acquires the specialized structural and/or functional features of a cell of the atrioventricular bundle. These cells are specialized cardiomyocytes that transmit signals from the AV node to the cardiac Purkinje fibers.
Identifier: GO:0003167
Synonyms: AV bundle cell differentiation
Parent terms: is a His-Purkinje system cell differentiation; part of bundle of His development
Aspect: biological process
Evidence codes: IMP mutant phenotype

Genes annotated directly (3):
- Tbx3 (T-box 3): acts upstream of or within, IMP (occurs in heart; results in acquisition of features of cardiac muscle cell) PMID:18467625
- Tbx5 (T-box 5): involved in, IMP PMID:15289437
- Irx3 (Iroquois related homeobox 3): involved in, IMP PMID:26786475
